Organism: Homo sapiens
Source: miEAA, GO Annotations indirect mature

microRNAs (177):
hsa-miR-100-5p, hsa-miR-101-3p, hsa-miR-101-5p, hsa-miR-106a-3p, hsa-miR-106a-5p, hsa-miR-106b-3p, hsa-miR-1183, hsa-miR-122-5p, hsa-miR-1225-3p, hsa-miR-1228-5p, hsa-miR-1233-3p, hsa-miR-124-3p, hsa-miR-1247-3p, hsa-miR-1248, hsa-miR-125a-3p, hsa-miR-1277-5p, hsa-miR-1279, hsa-miR-129-5p, hsa-miR-1306-5p, hsa-miR-130a-3p, hsa-miR-130b-3p, hsa-miR-130b-5p, hsa-miR-134-5p, hsa-miR-139-3p, hsa-miR-142-3p,
hsa-miR-15b-5p, hsa-miR-181a-5p, hsa-miR-181b-5p, hsa-miR-181c-5p, hsa-miR-181d-5p, hsa-miR-1827, hsa-miR-183-5p, hsa-miR-185-5p, hsa-miR-186-3p, hsa-miR-18a-3p, hsa-miR-18a-5p, hsa-miR-18b-5p, hsa-miR-190a-3p, hsa-miR-1910-3p, hsa-miR-193b-3p, hsa-miR-19a-3p, hsa-miR-19b-3p, hsa-miR-203a-3p, hsa-miR-203b-3p, hsa-miR-218-5p, hsa-miR-219b-3p, hsa-miR-223-3p, hsa-miR-223-5p, hsa-miR-23a-3p, hsa-miR-2467-3p,
hsa-miR-26a-5p, hsa-miR-26b-5p, hsa-miR-301a-3p, hsa-miR-301b-3p, hsa-miR-302f, hsa-miR-30a-5p, hsa-miR-30b-5p, hsa-miR-30c-5p, hsa-miR-30d-5p, hsa-miR-30e-5p, hsa-miR-3118, hsa-miR-3120-5p, hsa-miR-3133, hsa-miR-3135b, hsa-miR-3136-3p, hsa-miR-3144-3p, hsa-miR-3149, hsa-miR-3164, hsa-miR-324-3p, hsa-miR-324-5p, hsa-miR-329-3p, hsa-miR-331-3p, hsa-miR-33a-3p, hsa-miR-3612, hsa-miR-362-3p,
hsa-miR-3652, hsa-miR-3664-5p, hsa-miR-3666, hsa-miR-374a-5p, hsa-miR-376c-3p, hsa-miR-377-3p, hsa-miR-378a-5p, hsa-miR-3929, hsa-miR-3934-5p, hsa-miR-3940-3p, hsa-miR-3941, hsa-miR-410-3p, hsa-miR-421, hsa-miR-4252, hsa-miR-4262, hsa-miR-4295, hsa-miR-432-5p, hsa-miR-4430, hsa-miR-4433a-3p, hsa-miR-4438, hsa-miR-4454, hsa-miR-4478, hsa-miR-4501, hsa-miR-4522, hsa-miR-4537,
hsa-miR-454-3p, hsa-miR-4635, hsa-miR-4649-3p, hsa-miR-4680-5p, hsa-miR-4683, hsa-miR-4693-5p, hsa-miR-4695-5p, hsa-miR-4722-5p, hsa-miR-4735-3p, hsa-miR-4747-3p, hsa-miR-4762-5p, hsa-miR-4768-3p, hsa-miR-4793-3p, hsa-miR-485-5p, hsa-miR-4999-3p, hsa-miR-5007-3p, hsa-miR-5011-5p, hsa-miR-504-3p, hsa-miR-508-5p, hsa-miR-5088-3p, hsa-miR-511-3p, hsa-miR-5197-5p, hsa-miR-541-3p, hsa-miR-542-3p, hsa-miR-543,
hsa-miR-548e-5p, hsa-miR-5692a, hsa-miR-572, hsa-miR-593-5p, hsa-miR-603, hsa-miR-6134, hsa-miR-650, hsa-miR-6504-3p, hsa-miR-6510-3p, hsa-miR-6511a-5p, hsa-miR-6512-3p, hsa-miR-654-5p, hsa-miR-661, hsa-miR-665, hsa-miR-6720-5p, hsa-miR-6742-3p, hsa-miR-6746-5p, hsa-miR-6759-3p, hsa-miR-6771-5p, hsa-miR-6776-5p, hsa-miR-6790-3p, hsa-miR-6808-5p, hsa-miR-6820-3p, hsa-miR-6821-3p, hsa-miR-6835-3p,
hsa-miR-6840-3p, hsa-miR-6849-3p, hsa-miR-6867-5p, hsa-miR-6884-5p, hsa-miR-6888-3p, hsa-miR-6888-5p, hsa-miR-6893-5p, hsa-miR-708-5p, hsa-miR-7151-3p, hsa-miR-7155-3p, hsa-miR-7158-3p, hsa-miR-7160-5p, hsa-miR-7162-3p, hsa-miR-744-5p, hsa-miR-764, hsa-miR-766-3p, hsa-miR-767-5p, hsa-miR-7703, hsa-miR-7854-3p, hsa-miR-8066, hsa-miR-8068, hsa-miR-8070, hsa-miR-8485, hsa-miR-92a-3p, hsa-miR-93-5p,
hsa-miR-940, hsa-miR-96-5p

microRNA set: regulation of telomere maintenance via telomerase (GO:0032210)
